PMC10275585-sciadv.adf3120 sm.pdf-22-XBP1 XBP1
Homo sapiens, Enrichr library Rummagene transcription factors

Study: PMC10275585
Set type: gene sets mined from supplementary tables of open-access papers
Resource: https://rummagene.com/

Genes (53):
- ACTN4 (actinin alpha 4)
- ARGLU1 (arginine and glutamate rich 1)
- ATP6V0C (ATPase H+ transporting V0 subunit c)
- BST2 (bone marrow stromal cell antigen 2)
- BZW1 (basic leucine zipper and W2 domains 1)
- CALM2 (calmodulin 2)
- CCT3 (chaperonin containing TCP1 subunit 3)
- COMMD6 (COMM domain containing 6)
- CTSW (cathepsin W)
- DDOST (dolichyl-diphosphooligosaccharide--protein glycosyltransferase non-catalytic subunit)
- DDX17 (DEAD-box helicase 17)
- EIF3G (eukaryotic translation initiation factor 3 subunit G)
- FUS (FUS DNA/RNA binding protein)
- GBP1 (guanylate binding protein 1)
- GBP2 (guanylate binding protein 2)
- GBP3 (guanylate binding protein 3)
- GYPC (glycophorin C (Gerbich blood group))
- H1-4 (H1.4 linker histone, cluster member)
- H4C1 (H4 clustered histone 1)
- H4C11 (H4 clustered histone 11)
- H4C12 (H4 clustered histone 12)
- H4C13 (H4 clustered histone 13)
- H4C14 (H4 clustered histone 14)
- H4C15 (H4 clustered histone 15)
- H4C16 (H4 histone 16)
- H4C2 (H4 clustered histone 2)
- H4C3 (H4 clustered histone 3)
- H4C4 (H4 clustered histone 4)
- H4C5 (H4 clustered histone 5)
- H4C6 (H4 clustered histone 6)
- H4C8 (H4 clustered histone 8)
- H4C9 (H4 clustered histone 9)
- HCST (hematopoietic cell signal transducer)
- HMGB2 (high mobility group box 2)
- HNRNPDL (heterogeneous nuclear ribonucleoprotein D like)
- LGALS3 (galectin 3)
- MNDA (myeloid cell nuclear differentiation antigen)
- NFKBIA (NFKB inhibitor alpha)
- PDCD5 (programmed cell death 5)
- PNISR (PNN interacting serine and arginine rich protein)
- PYHIN1 (pyrin and HIN domain family member 1)
- RBM39 (RNA binding motif protein 39)
- RPN1 (ribophorin I)
- SARAF (store-operated calcium entry associated regulatory factor)
- SELL (selectin L)
- SELPLG (selectin P ligand)
- SH3BP1 (SH3 domain binding protein 1)
- SLC2A14 (solute carrier family 2 member 14)
- SLC2A3 (solute carrier family 2 member 3)
- SPN (sialophorin)
- SRSF7 (serine and arginine rich splicing factor 7)
- STAT1 (signal transducer and activator of transcription 1)
- TNFSF10 (TNF superfamily member 10)
